Organism: Mus musculus
Source: DoRothEA, low-confidence levels D and E
Confidence scale: A (highest, curated) to E (lowest, predicted from motifs or co-expression)

Confidence E, positive mode of regulation (451):
1700024G13Rik, 4930544D05Rik, Abr, Acrbp, Adamts1, Adamts4, Adamtsl2, Akr1d1, Akr7a5, Aldh5a1, Alkbh6, Alox5, Anxa5, Arc, Arhgap12, Arhgap22, Arid4b, Arid5a, Arl3, Arpc4, Atf3, Atosb, Atp6v0a1, Atp8a2, AU022252,
Aunip, Axin1, B3galt5, B3gnt5, Baiap2, Baiap3, Bcl6b, Bhlhe40, Bin3, Brd2, Brd4, Btbd19, Btg2, Bzw1, C1ql4, Cacna1a, Cacna1h, Camk2b, Camta2, Capzb, Carm1, Cars2, Casp3, Casp7, Casp9,
Cat, Cbarp, Ccdc180, Ccl12, Ccl2, Ccl3, Ccl8, Ccn1, Ccnd3, Cd200, Cd69, Cd83, Cdc42bpg, Cdca4, Cep72, Cfap300, Ch25h, Chaf1b, Chd5, Clcf1, Clmn, Cmip, Cnot2, Col23a1, Colgalt1,
Commd5, Commd6, Coro1c, Cotl1, Cpped1, Creb1, Creb3l2, Crip2, Csf1r, Csrnp1, Ctdnep1, Ctdsp2, Cyb561, Cyb5r3, D430019H16Rik, D930020B18Rik, Dact1, Dcun1d4, Derl3, Dhcr24, Dhtkd1, Dlgap4, Dmwd, Dnajb1, Dnajc5,
Dnali1, Dock6, Dolk, Dpf1, Dpp6, Dpyd, Drc1, Dusp2, Dusp23, Dusp5, Dync1li1, Dyrk3, Eci2, Eci3, Eeig1, Egr1, Egr2, Egr4, Ehbp1l1, Elp5, Eml4, Emp1, Epha1, Ephb1, Erg,
Etv2, Etv3, Etv5, Exoc6, Faim, Faiml, Fam117a, Fam124a, Fam131a, Fam20b, Fam47e, Fan1, Fbxl4, Fbxo2, Fbxo31, Fgf18, Fgf22, Fgfrl1, Fhl1, Fndc5, Fndc7, Fosb, Fosl1, Foxf1, Foxn2,
Fstl3, Galnt11, Gan, Gatad2a, Gem, Ggn, Ggps1, Gja3, Glipr1l1, Glipr1l3, Gmip, Gng7, Gpr157, Gpr183, Gpx4, H3f3a, Has1, Hbegf, Hes6, Hic2, Hivep1, Hlf, Hmgb1, Hnrnpc, Hoxb13,
Hsp90aa1, Hspg2, Id4, Ier2, Ifnar2, Ifngr1, Ift88, Igf2, Igfbp4, Il1r1, Il6, Impact, Inafm1, Incenp, Ing2, Iqcc, Irgc, Itga2, Itprip, Jade1, Jdp2, Junb, Jund, Kat7, Kcnk2,
Kcnmb4, Kdelr3, Kdm2b, Kdm6b, Kdm7a, Klc3, Lef1, Lif, Lmbr1, Lmf1, Lmna, Lmtk2, Lratd2, Lrfn5, Lrrc27, Lsm14b, Lsp1, Lss, Lysmd2, Macir, Mad2l2, Maff, Malsu1, Mamld1, Man1c1,
Mapk8, Mcidas, Mcl1, Mest, Mettl16, Mgmt, Midn, Mki67, Mmp28, Mnx1, Morc1, Mroh1, Mrpl30, Mrps2, Msto1, Mtres1, Mtx2, Mtx3, Myc, Myo9a, Nab1, Nab2, Nck1, Ncoa4, Ndel1,
Ndrg1, Neurl1a, Neurl4, Nfkbid, Niban2, Notch3, Npas4, Nr4a1, Nr4a2, Nr4a3, Nsd2, Ntn1, Nup188, Nup210, Nyap1, Obi1, Odc1, Olr1, Osbpl2, Osm, Otud6a, P3h1, Pacrg, Pak3, Pak4,
Panx2, Pard6b, Pdcd7, Pde10a, Pde4a, Pde4b, Pde4c, Pdzd4, Pes1, Pex10, Pfkp, Pgd, Phka2, Pibf1, Pierce1, Pigp, Pkd1, Pla2g6, Plaur, Plcd1, Plec, Plekha7, Plekhg2, Plin5, Plk3,
Plppr5, Pmaip1, Ppargc1b, Ppp1r15a, Ppp2r3a, Ppp4r4, Prelid2, Prex1, Primpol, Prkn, Prpf39, Prpf40b, Prr14l, Prss12, Prune2, Psip1, Ptch1, Ptger2, Ptgr1, Ptgs2, Rab1a, Rapgef6, Rasgrp2, Rcan1, Relb,
Rev1, Rgs12, Rgs16, Rhod, Rnf122, Rnf144a, Rnf145, Rnf157, Rnft1, Rnh1, Rplp2, Rps2, Rps6ka1, Rpusd4, Sarm1, Sbno2, Scin, Scn8a, Sct, Seh1l, Sele, Senp8, Septin10, Serpinh1, Sertad1,
Setx, Sfxn2, Shh, Sin3b, Slc20a1, Slc25a25, Slc25a33, Slc39a3, Slc43a1, Slc50a1, Slc9a2, Smo, Sms, Smyd1, Smyd5, Snai1, Sntg2, Snx25, Socs3, Sorcs3, Sox5, Spag7, Spata20, Spint1, Spry1,
Spry4, Srf, St3gal5, Stat1, Stk32c, Stmn3, Strada, Surf1, Tamalin, Tbc1d10a, Tbc1d2, Tbc1d22a, Tbx6, Tdrkh, Tecr, Tex10, Tex2, Thbs1, Thop1, Tie1, Tmc6, Tmed1, Tmed9, Tmem131, Tmem134,
Tmem185b, Tmem59l, Tmod2, Tnf, Tnfaip3, Tpbgl, Traf4, Trim62, Trio, Triobp, Trnt1, Trp73, Tsc22d1, Tsga10, Tspan17, Ttc3, Ttll1, Ttll3, Tuba1c, Tubb5, Tut7, U2af1, Ubc, Ube2i, Ube2w,
Uchl3, Uchl4, Unc80, Upf3a, Usf2, Usp32, Vwa1, Wbp2, Wbp4, Wdr27, Wrnip1, Xk, Ypel2, Zbtb21, Zbtb7a, Zc2hc1a, Zc3h12a, Zcchc12, Zcchc18, Zdhhc17, Zfp36, Zfp46, Zfp647, Zfpm1, Zmym4,
Zswim6

Transcription factor: Egr3 (early growth response 3)
